Organism: Homo sapiens
Source: Gene Ontology annotations
Aspect: biological process
Evidence codes: IEA electronic annotation; IMP mutant phenotype; ISS sequence or structural similarity

Genes annotated directly (4):
- ACVR1 (activin A receptor type 1): involved in, IMP PMID:16642017
- CCDC134 (coiled-coil domain containing 134): involved in, IMP PMID:32181939
- SIX2 (SIX homeobox 2): involved in, IEA
- TENT5A (terminal nucleotidyltransferase 5A): involved in, ISS

Further genes annotated to more specific terms (97):
STATH, KREMEN1, ADCY10, PTN, TFAP2A, PTK2B, ANKH, ADGRV1, SLC8A1, MDK, CCN3, RFLNA, NBR1, WNT5A, HIF1A, GREM1, RFLNB, ATP2B1, WNT4, FGF23, SOST, SOX9, ZBTB16, FZD9, NELL1,
ADGRG6, SLC20A2, SRGN, BMP7, TMEM53, DDR2, CCN1, NOTUM, CCR1, MGP, ENPP1, BMPR1B, GDF10, TACR1, SETD2, DKK1, SMAD6, CYP27B1, RXRB, GPM6B, KREMEN2, BMPR2, BMP6, TRPM4, AHSG,
DLK1, SOX11, BCOR, S1PR1, TWIST1, ACVR2A, ISG15, BMP3, SMAD2, LTF, PKDCC, TAC1, ALOX5, BGLAP, ATRAID, OSR2, ECM1, PTH, OSR1, MIR208A, CCL3, SMAD7, BMP4, ACTN3, NOTCH1,
MEF2C, TXLNG, SGMS2, SMAD3, ACVR1B, BMP2, PTPN11, BMP2K, BMPR1A, P2RX7, VDR, CHSY1, LRP4, KL, OXT, ANO6, TMEM119, ACVR2B, SFRP1, RXRA, FBN2, RBPJ

GO term: regulation of ossification
Any process that modulates the frequency, rate or extent of ossification, the formation of bone or of a bony substance or the conversion of fibrous tissue or of cartilage into bone or a bony substance.
Identifier: GO:0030278
Synonyms: regulation of bone biosynthesis; regulation of bone formation
Parent terms: is a regulation of multicellular organismal process
Regulates: regulates ossification
Child terms with annotated genes: negative regulation of ossification (40); regulation of bone mineralization (69); positive regulation of ossification (51)
